# hereditary spastic paraplegia 51

Organism: Homo sapiens
Source: Alliance of Genome Resources disease annotations
Evidence codes: IAGP association of genotype and phenotype

A hereditary spastic paraplegia that has material basis in mutation in the AP4E1 gene on chromosome 15q21.

Associated genes (1):
- AP4E1 (adaptor related protein complex 4 subunit epsilon 1): implicated, IAGP

Identifier: DOID:0110803
Synonyms: autosomal dominant spastic paraplegia 51; CPSQ4; spastic quadriplegic cerebral palsy 4; SPG51
Parent terms: is a autosomal recessive disease; is a spastic quadriplegic cerebral palsy; is a hereditary spastic paraplegia
